STRN
Homo sapiens, Harmonizome dataset NURSA Protein-Protein Interactions

striatin, calmodulin binding protein.  (NCBI Entrez Gene Database, 6801)

Link: http://www.ncbi.nlm.nih.gov/gene/6801
Set type: interacting protein
Association: protein-protein associations by co-occurrence of proteins in complexes recovered using IP-MS
Measurement: protein complex by immuno-precipitation followed by mass spectrometry

Genes (7):
CTTNBP2NL, STRN4, STRN3, STRIP1, MOB4, PPP2R1A, PPP2R1B
